GO term: GPI mannosyltransferase activity
Species: Mus musculus
Database: Gene Ontology annotations
Description: Catalysis of the transfer of an alpha-D-mannosyl residue from dolichol-P-mannose to GlcN-acyl-PI bearing 0-3 mannoses during formation of the GPI precursor.
Identifier: GO:0004376
Synonyms: glycolipid mannosyl transferase activity
Parent terms: is a mannosyltransferase activity
Child terms with annotated genes: dol-P-Man:Man(1)GlcN-acyl-PI alpha-1,6-mannosyltransferase activity (1); dol-P-Man:Man(2)GlcN-acyl-PI alpha-1,2-mannosyltransferase activity (1); dol-P-Man:Man(3)GlcN-acyl-PI alpha-1,2-mannosyltransferase activity (1); dol-P-Man:GlcN-acyl-PI alpha-1,4-mannosyltransferase activity (1)
Aspect: molecular function
Evidence codes: IEA electronic annotation

Genes annotated directly (2):
- Pigm (phosphatidylinositol glycan anchor biosynthesis, class M): enables, IEA
- Pigv (phosphatidylinositol glycan anchor biosynthesis, class V): enables, IEA

Further genes annotated to more specific terms (2):
Pigz, Pigb
